TG(24:1(15Z)/22:5(4Z,7Z,10Z,13Z,16Z)/18:3(9Z,12Z,15Z))
Homo sapiens, Harmonizome dataset HMDB Metabolites of Enzymes

Link: http://www.hmdb.ca/metabolites/HMDB52278
Set type: metabolite
Association: protein-metabolite associations by manual literature curation
Measurement: association by literature curation

Genes (34):
- APOA1 (apolipoprotein A1)
- APOA4 (apolipoprotein A4)
- APOA5 (apolipoprotein A5)
- APOB (apolipoprotein B)
- APOC3 (apolipoprotein C3)
- APOE (apolipoprotein E)
- CD36 (CD36 molecule (CD36 blood group))
- CEL (carboxyl ester lipase)
- CES1 (carboxylesterase 1)
- CETP (cholesteryl ester transfer protein)
- CPT1A (carnitine palmitoyltransferase 1A)
- CPT1B (carnitine palmitoyltransferase 1B)
- CPT2 (carnitine palmitoyltransferase 2)
- DGAT1 (diacylglycerol O-acyltransferase 1)
- DGAT2 (diacylglycerol O-acyltransferase 2)
- LIPA (lipase A, lysosomal acid type)
- LIPC (lipase C, hepatic type)
- LIPE (lipase E, hormone sensitive type)
- LIPF (lipase F, gastric type)
- LIPG (lipase G, endothelial type)
- LPL (lipoprotein lipase)
- MGLL (monoglyceride lipase)
- MOGAT1 (monoacylglycerol O-acyltransferase 1)
- MOGAT2 (monoacylglycerol O-acyltransferase 2)
- MOGAT3 (monoacylglycerol O-acyltransferase 3)
- MTTP (microsomal triglyceride transfer protein)
- P4HB (prolyl 4-hydroxylase subunit beta)
- PLB1 (phospholipase B1)
- PNLIP (pancreatic lipase)
- PNLIPRP1 (pancreatic lipase related protein 1)
- PNLIPRP2 (pancreatic lipase related protein 2 (gene/pseudogene))
- PNPLA3 (patatin like domain 3, 1-acylglycerol-3-phosphate O-acyltransferase)
- PNPLA4 (patatin like domain 4, phospholipase and triacylglycerol lipase)
- SLC27A1 (solute carrier family 27 member 1)
